# Ganglioside GM3 (d18:0/26:0)

Organism: Homo sapiens
Source: Harmonizome dataset HMDB Metabolites of Enzymes
Set type: metabolite
Association: protein-metabolite associations by manual literature curation
Measurement: association by literature curation

Genes (39):
B3GALT5, B3GNT5, CD1A, CD1B, CD1C, CD1D, CD1E, CPTP, GBA2, GBGT1, GLTP, GLTPD2, GM2A, GPAA1, LBP, NPC2, PIGA, PIGB, PIGC, PIGF, PIGG, PIGH, PIGK, PIGL, PIGM,
PIGN, PIGO, PIGP, PIGQ, PIGS, PIGT, PIGU, PIGV, PIGW, PIGX, PIGY, PIGZ, PLEKHA8, PLEKHA8P1

Link: http://www.hmdb.ca/metabolites/HMDB11926
